# ABalapappaap

Organism: Caenorhabditis elegans
Source: Alliance of Genome Resources curated wild-type expression

embryonic cell

Genes expressed here (2):
- egl-18 (Putative transcription factor egl-18): (Nematoda Life Stage, in situ reporter) PMID:11532911
- elt-6 (Transcription factor elt-6): (Nematoda Life Stage, in situ reporter) PMID:11532911

Identifier: WBbt:0006372
Parent terms: is a apoptotic cell; is a embryonic cell
